Organism: Homo sapiens
Source: DSigDB
Evidence: ChEMBL activity

Targets (1):
- EHMT2 (euchromatic histone lysine methyltransferase 2): Potency 5972.8 nM

Compound: 2-Amino-7-phosphonoheptanoic acid
